Organism: Rattus norvegicus
Source: Gene Ontology annotations
Aspect: molecular function
Evidence codes: IBA biological aspect of ancestor; IEA electronic annotation; ISO sequence orthology

Genes annotated directly (4):
- Slc45a1 (solute carrier family 45, member 1): enables, IBA
- Slc45a3 (solute carrier family 45, member 3): enables, IBA; IEA; ISO
- Slc45a2 (solute carrier family 45, member 2): enables, IBA; IEA; ISO
- Slc45a4 (solute carrier family 45, member 4): enables, IBA; IEA; ISO

GO term: sucrose:proton symporter activity
Enables the transfer of a solute or solutes from one side of a membrane to the other according to the reaction: sucrose(out) + H+(out) = sucrose(in) + H+(in).
Identifier: GO:0008506
Synonyms: sucrose:hydrogen symporter activity
Parent terms: is a carbohydrate:proton symporter activity; is a sucrose:monoatomic cation symporter activity
